positive regulation of early endosome to late endosome transport (GO:2000643)
Caenorhabditis elegans, WormEnrichr library Coexpression Predicted GO Biological Process 2018

Set type: genes predicted for the term from their co-expression with genes already linked to it

Genes (85):
- madf-8 (MADF domain-containing protein)
- aap-1 (SH2 domain-containing protein)
- pie-1 (Pharynx and intestine in excess protein 1)
- mei-1 (Meiotic spindle formation protein mei-1)
- F10B5.2 (Protein AAR2 homolog)
- drsh-1 (Ribonuclease 3)
- nth-1 (Endonuclease III homolog)
- aph-1 (Gamma-secretase subunit aph-1)
- nfx-1 (Transcriptional repressor NF-X1 homolog)
- W04B5.5 (non-specific serine/threonine protein kinase)
- zipt-11 (Zinc transporter ZIP11)
- R05D3.8 (Putative RNA-binding protein R05D3.8)
- pkc-3 (Protein kinase C-like 3)
- mdt-10 (Mediator of RNA polymerase II transcription subunit 10)
- hpr-9 (Cell cycle checkpoint control protein;Cell cycle checkpoint protein hpr-9)
- alfa-1 (ALS/FTD Associated gene homolog)
- cfap-20 (Cilia- and flagella-associated protein 20)
- atx-3 (Ataxin-3 homolog)
- fem-2 (Protein phosphatase fem-2)
- idi-1 (isopentenyl-diphosphate Delta-isomerase)
- wee-1.3 (Membrane-associated tyrosine- and threonine-specific cdc2-inhibitory kinase wee-1.3)
- vps-37 (VPS37 C-terminal domain-containing protein)
- cdc-7 (non-specific serine/threonine protein kinase)
- mcu-1 (Calcium uniporter protein, mitochondrial)
- szy-20 (SUZ domain-containing protein;Suppressor of zyg-1 protein 20)
- nyn-2 (Zc3h12a-like Ribonuclease NYN domain-containing protein)
- sam-4 (BLOC-1-related complex subunit 5)
- frh-1 (Frataxin, mitochondrial)
- ccz-1 (Vacuolar fusion protein CCZ1 homolog)
- daz-1 (DAZ protein 1)
- mrg-1 (Mortality factor related protein 1)
- pigt-1 (Phosphatidylinositol glycan, class T)
- cic-1 (Cyclin-C)
- ubh-2 (Ubiquitin carboxyl-terminal hydrolase)
- dscc-1 (Sister chromatid cohesion protein DCC1)
- vps-39 (CNH domain-containing protein;Vacuolar protein sorting-associated protein 39 homolog)
- rpn-3 (26S proteasome non-ATPase regulatory subunit 3)
- abi-1 (SH3 domain-containing protein)
- ztf-8 (C2H2-type domain-containing protein)
- daf-18 (Phosphatidylinositol 3,4,5-trisphosphate 3-phosphatase and dual-specificity protein phosphatase daf-18)
- apr-1 (Adenomatous polyposis coli protein;Adenomatous polyposis coli protein-related protein 1)
- spn-4 (RRM domain-containing protein)
- rcor-1 (REST corepressor rcor-1)
- ced-9 (Apoptosis regulator ced-9)
- vps-29 (Vacuolar protein sorting-associated protein 29)
- plin-1 (Perilipin-1 homolog)
- ssup-72 (RNA polymerase II subunit A C-terminal domain phosphatase ssup-72)
- mex-6 (Zinc finger protein mex-6)
- tag-296 (Glycolipid transfer protein domain-containing protein)
- rad-51 (DNA repair protein RAD51 homolog)
- bath-41 (BTB and MATH domain-containing protein 41)
- pos-1 (RNA-binding protein pos-1)
- xpo-1 (Exportin-1 C-terminal domain-containing protein;Importin N-terminal domain-containing protein)
- ced-4 (Cell death protein 4)
- lin-54 (CRC domain-containing protein;Protein lin-54)
- cfp-1 (CXXC-type zinc finger protein 1)
- mif-3 (MIF-like protein mif-3)
- rnp-1 (RNA-binding protein rnp-1)
- lem-3 (Ankyrin repeat and LEM domain-containing protein 1 homolog)
- pgs-1 (CDP-diacylglycerol--glycerol-3-phosphate 3-phosphatidyltransferase)
- sel-12 (Presenilin sel-12)
- vps-28 (Vacuolar protein sorting-associated protein 28 homolog)
- fem-3 (Sex-determination protein fem-3)
- C33A11.2 (Aa_trans domain-containing protein)
- puf-6 (Pumilio domain-containing protein 6)
- acl-9 (Phospholipid/glycerol acyltransferase domain-containing protein)
- mvb-12 (Multivesicular body subunit 12A)
- gfl-1 (YEATS domain-containing protein)
- T07F8.4 (ELM2 domain-containing protein)
- mut-16 (MUTator)
- samp-1 (Transmembrane protein 201 homolog)
- bath-44 (BTB domain-containing protein)
- rpn-7 (26S proteasome non-ATPase regulatory subunit 6)
- meg-2 (Protein meg-2)
- zyg-11 (Early embryogenesis protein zyg-11)
- rfc-3 (Replication factor C subunit 3)
- unc-59 (Septin)
- noca-1 (Non-centrosomal microtubule array protein 1)
- nse-4 (Non-structural maintenance of chromosomes element 4)
- cpsf-4 (Cleavage and polyadenylation specificity factor subunit 4)
- sir-2.4 (NAD-dependent protein deacetylase sir-2.4)
- fsn-1 (F-box/SPRY domain-containing protein 1)
- moc-3 (Molybdopterin-synthase sulfurtransferase)
- swd-2.2 (WD_REPEATS_REGION domain-containing protein)
- pig-1 (Maternal embryonic leucine zipper kinase)
